PMC2836783__F2
Homo sapiens, Harmonizome dataset PFOCR Pathway Figure Associations 2024

CD62L regulation by T-cell receptor (TCR) stimulation and Gc-cytokines (Pathway Figure Optical Character Recognition, )

Study: PMC2836783
Link: https://pfocr.wikipathways.org/figures/PMC2836783__F2.html
Set type: pathway
Association: protein-pathway associations extracted from figures in published literature
Measurement: association by literature curation

Genes (12):
ADAM17, FYN, IL2, CCR7, IL15, IL15RA, KLF2, FOXO1, ZAP70, IL7R, LCK, MTOR
